# mitochondrial DNA-directed RNA polymerase complex (GO:0034245)

Organism: Homo sapiens
Source: miEAA, GO Annotations indirect mature

microRNAs (4):
hsa-miR-92a-3p, hsa-miR-30b-5p, hsa-miR-30e-5p, hsa-miR-1-3p
